# Abnormal distal femoral metaphysis morphology

Organism: Homo sapiens
Source: Human Phenotype Ontology gene annotations

An anomaly of the metaphysis of the distal femur (close to the knee).

Genes with this phenotype in their diseases (1):
- COL10A1 (collagen type X alpha 1 chain): Metaphyseal chondrodysplasia, Schmid type (ORPHA:174, very frequent)

Further genes annotated to more specific terms (6):
- EZH2 (enhancer of zeste 2 polycomb repressive complex 2 subunit)
- GINS3 (GINS complex subunit 3)
- GNPNAT1 (glucosamine-phosphate N-acetyltransferase 1)
- PAM16 (presequence translocase associated motor 16)
- BMP1 (bone morphogenetic protein 1)
- SETBP1 (SET binding protein 1)

Identifier: HP:0030299
Synonyms: Abnormality of wide portion of outermost thighbone; Distal femoral metaphyseal abnormality
Parent terms: is a Abnormal femoral metaphysis morphology
Child terms with annotated genes: Wide distal femoral metaphysis (6)
